Organism: Mus musculus
Source: Mouse Genome Informatics, Mammalian Phenotype annotations of single-gene genotypes

Genes whose perturbation gives this phenotype (10):
- Arb2a (ARB2 cotranscriptional regulator A): Arb2a<Tg(Tyr)TpNpin>/Arb2a<Tg(Tyr)TpNpin> PMID:29311329
- Chd7 (chromodomain helicase DNA binding protein 7): Chd7<Whi>/Chd7<+> PMID:19809474
- Igf2r (insulin-like growth factor 2 receptor): Igf2r<tm1.1(IGF2R)Arte>/Igf2r<+> PMID:23468951
- ipv (imperforate vagina): ipv/ipv PMID:2614062
- Lhfpl2 (lipoma HMGIC fusion partner-like 2): Lhfpl2<vgim>/Lhfpl2<vgim> PMID:26964900
- Lhx8 (LIM homeobox protein 8): Lhx8<tm1Lmgd>/Lhx8<tm1Lmgd> PMID:18509161
- Lzts2 (leucine zipper, putative tumor suppressor 2): Lzts2<tm1.1Zsu>/Lzts2<tm1.1Zsu> PMID:21949185
- Nr2f2 (nuclear receptor subfamily 2, group F, member 2): Nr2f2<tm1Tsa>/Nr2f2<+> PMID:15890675
- Porcn (porcupine O-acyltransferase): Porcn<tm1Vdv>/Porcn<+> PMID:22412863
- Tgfb2 (transforming growth factor, beta 2): Tgfb2<tm1Doe>/Tgfb2<tm1Doe> PMID:9217007

Further genes annotated to more specific terms (10):
- Ap3b1 (adaptor-related protein complex 3, beta 1 subunit)
- Dh (dominant hemimelia)
- Drd2 (dopamine receptor D2)
- Epha1 (Eph receptor A1)
- Hoxa13 (homeobox A13)
- Lhcgr (luteinizing hormone/choriogonadotropin receptor)
- Npr2 (natriuretic peptide receptor 2)
- Pax2 (paired box 2)
- Pax8 (paired box 8)
- Wwox (WW domain-containing oxidoreductase)

Phenotype: abnormal uterine horn morphology
any structural anomaly of either one of the pair of tubular extensions from the uterine body where the uterus and the uterine tubes meet; uterine horns are anterior Mullerian duct-derived structures
Identifier: MP:0009085
Synonyms: abnormal cornu uteri; abnormal metral horn morphology
Parent terms: is a abnormal uterus morphology
Child terms with annotated genes: blind uterine horn (1); dilated uterine horn (4); thin uterine horn (4); short uterine horn (2); absent uterine horn (2); enlarged uterine horn (1)
